Curated Gene Ontology annotations of one organism
Evidence codes: ISS sequence or structural similarity

mitochondrial inner membrane (cellular component, GO:0005743)
- MT-CYB (Cytochrome b): located in, ISS

Organism: Fukomys amatus
